transition between fast and slow fiber (GO:0014883)
Mus musculus, miEAA, GO Annotations indirect mature

microRNAs (23):
- mmu-miR-466k
- mmu-miR-181c-5p
- mmu-miR-185-5p
- mmu-miR-466i-5p
- mmu-miR-19b-3p
- mmu-miR-3473a
- mmu-miR-384-3p
- mmu-miR-301b-3p
- mmu-miR-499-5p
- mmu-miR-466d-5p
- mmu-miR-466l-5p
- mmu-miR-149-5p
- mmu-miR-882
- mmu-miR-24-3p
- mmu-miR-30e-5p
- mmu-miR-15a-5p
- mmu-let-7b-5p
- mmu-miR-664-3p
- mmu-miR-146a-5p
- mmu-miR-181a-5p
- mmu-miR-181b-5p
- mmu-miR-181d-5p
- mmu-miR-146b-5p
